Organism: Saccharomyces cerevisiae
Source: YeastEnrichr library GO Cellular Component 2018
Set type: genes annotated to a Gene Ontology cellular component

Genes (11):
- TRS31 (TRAPP subunit TRS31)
- TRS23 (TRAPP subunit TRS23)
- TRS33 (Trs33p)
- BET5 (TRAPP subunit BET5)
- BET3 (TRAPP complex core subunit BET3)
- TRS20 (TRAPP subunit TRS20)
- TCA17 (Tca17p)
- TRS120 (TRAPPII-specific subunit TRS120)
- TRS65 (Trs65p)
- TRS130 (transport protein particle complex II subunit TRS130)
- PEP7 (phosphatidylinositol-3-phosphate binding protein)

Set: endosomal part (GO:0044440)
